Organism: Homo sapiens
Source: ChEA3 tissue library, cervix
Content: genes co-expressed with the factor in samples of this tissue

Co-expressed genes (300):
RP11-98D18.7, MYL6BP1, RP11-745A24.1, TUBB1, AP000662.9, THRSP, MTND1P9, PABPC1P1, TMOD4, SEBOX, RP11-5P18.1, ZMYND19P1, RP11-779O18.2, BTBD18, RP11-22C8.1, CTC-571O20.1, RPL7AP65, RP13-488H8.1, ZNF304, RPL29P14, CHRNG, FTLP8, RP1-128O3.5, MRPL53P1, RP11-744K17.8,
HIGD1AP13, AC073063.10, RP11-478H13.4, NUP210L, AC109631.1, DOC2GP, AC012314.19, H4C15, ARL10, RP13-122B23.9, SLC25A44, ZNF79, WDR38, AC019206.1, DNM1P38, CH17-38B12.4, MRPS10P1, AC073072.1, RP11-757C15.4, STK16, CYCSP2, RP11-1017G21.3, RP3-522J7.5, RPS20P21, DPRXP1,
SYS1, RP11-466G12.3, LL0XNC01-138C3.2, RP11-63K6.1, MOCS3, RPL31P47, ELOCP28, COX6CP1, SH2D2A, AC242988.1, NUCLEOLINP1, EIF1AD, H4C7, ZNF394, H2BC16P, RP11-474L11.5, PTGDR2, FAM180B, RP11-479I16.2, GNB3, RPL23AP30, KCNJ18, RP11-697E2.6, RP11-430L17.1, CRIPTOP2,
CIMAP1A, RP11-333E13.2, SPATA2, DQX1, ARPC5L, MLLT11, ST7L, RAB41, SLC10A1, TTLL9, AC010522.1, RP11-71H17.1, CATSPERH, KLF4P1, CTD-2301A4.1, SLA2, ISG20L2, RP11-109N23.5, BEST4, LARP1P1, NIFKP9, PARP8, CSTF2T, RPL29P2, ICE2P1,
NENFP1, CAND2, CRIPTOP7, RPL7P30, RP11-792A8.3, ATP6V0E1P1, FOXL1, AC138744.2, GARIN4, HMBS, BRF2, TMCO2, CTC-370J7.1, RPS26P43, CTC-308K20.4, MTND5P28, RP11-200A13.3, RP11-203M5.6, RP11-1109M24.12, KRT18P31, ZSCAN25, ZKSCAN5, NDUFB1P1, RP11-779O18.4, FOXC2,
MED26, RP11-760D2.12, CTD-2623H2.7, TIGD6, H1-12P, ASTL, HASPIN, ZNF576, SURF1, PIGZ, FAM86B3P, JMJD6, TTC21A, TP53TG5, AL365181.1, ZNF408, TMPOP2, RP1-261D10.1, SLC2A3P4, RBM4, PDE12, RP11-548K12.4, RPL31P52, ZC3H12A, SLC39A2,
AC018867.1, AC004980.10, RPS15AP11, RP11-667M19.4, RP11-863K10.4, SMG8, OR8B9P, OR7E18P, HNRNPA3P9, RP11-680G24.4, IFITM9P, DNAJC30, PRR3, TMEM95, RP11-574K11.27, RPL31P60, CYREN, RP11-345I18.1, KCNJ12, RP11-260A9.1, CLDN19, RP11-505K9.3, RP11-677M14.6, TTLL13, SENP3-EIF4A1,
B3GALT4, ZNF614, ADAM24P, NFKBIE, AC107081.1, MCCD1, NOP16, NAA11, MECOM, PRR13P2, BEST1, LEAP2, AP001187.11, CTD-2522B17.8, ABCA17P, RP11-408I18.9, ZBED8L, GOLGA1, RPL3L, TSSK4, RHOQP1, DUSP4, MED9, NTRK1, RRP8,
RP11-434D2.9, RP11-117N2.2, GARIN5B, RP11-201O14.2, TMEM190, KYNUP2, ABLIM2, LINC03040, CA14, ARC, MYRF, RP11-305E17.4, RPL7P19, SMIM12, MARCHF10, RP11-200A13.1, TPI1P2, AC004980.7, EGR1, NUAK2, LNP1, RP11-244E17.1, PCP2, RP11-314N13.10, C10orf55,
CTC-308K20.3, RP11-65N13.6, AC011406.2, SSR4P1, RP11-299J3.6, TSACC, ANKRD53, METTL23, AC008759.1, RP1-39G22.4, RP11-789L4.1, KLB, RP3-419C19.2, DYNAP, IL11, RP11-59D5__B.3, RP11-548K12.6, RP11-548K12.1, CABLES2, PPIHP1, CH17-53B9.4, CENPL, ZNF586, ZNF860, AC083855.5,
DNM1P34, H2BC20P, GPR61, TGIF1, TOB2P1, MCMDC2, FSHR, CES1P2, IRF1, MTCO3P29, RPL21P121, FAM181B, ENSA, RP11-864G5.7, SUPT4H1P1, CYCSP52, CTB-96E2.2, XXBAC-B476C20.11, NPM1P19, ZNF776, ZNF263, BAG5, RP11-613C6.4, AC093826.1, KLF3P2,
AC005786.3, RP11-392O18.2, U2AF1, TAF7, AC090958.1, LEKR1, GGCX, PEX12, TMT1AP1, ALOX12, MAGEA2B, ALG1L13P, RP11-173M1.5, NKIRAS2, TDRD10, RP11-480D4.4, RP11-172F4.2, RIBC1, ZNF416, ZNF319, HARS1, GABPB1, MTND3P23, HMGB3P5, AC011380.8

Transcription factor: ZNF530 (zinc finger protein 530)
